Organism: Homo sapiens
Source: Gene Ontology annotations
Aspect: biological process
Evidence codes: IBA biological aspect of ancestor; IDA direct assay; IEA electronic annotation; IGI genetic interaction; IMP mutant phenotype; ISS sequence or structural similarity; NAS non-traceable author statement; TAS traceable author statement

Genes annotated directly (60):
- ANO6 (anoctamin 6): involved in, IGI with SLC8A1 PMID:25589784; IEA
- ASPH (aspartate beta-hydroxylase): involved in, IDA PMID:21062895
- ATP2A1 (ATPase sarcoplasmic/endoplasmic reticulum Ca2+ transporting 1): involved in, IBA; IEA
- ATP2A2 (ATPase sarcoplasmic/endoplasmic reticulum Ca2+ transporting 2): involved in, IDA PMID:16402920; IDA (occurs in endoplasmic reticulum membrane) PMID:16402920; IBA; IEA
- ATP2A3 (ATPase sarcoplasmic/endoplasmic reticulum Ca2+ transporting 3): involved in, IDA (occurs in endoplasmic reticulum membrane) PMID:11956212; IDA PMID:9843705; IBA
- ATP2B4 (ATPase plasma membrane Ca2+ transporting 4): involved in, IMP PMID:8530416; IEA
- ATP2C1 (ATPase secretory pathway Ca2+ transporting 1): involved in, IBA; IEA
- CACNA1A (calcium voltage-gated channel subunit alpha1 A): involved in, IDA PMID:24836863; IDA PMID:26716990; IEA
- CACNA1C (calcium voltage-gated channel subunit alpha1 C): involved in, IDA PMID:15454078; IMP PMID:24728418; IDA PMID:27481713; IEA
- CACNA1D (calcium voltage-gated channel subunit alpha1 D): involved in, IEA; ISS (occurs in cardiac pacemaker cell of sinoatrial node)
- CACNA1G (calcium voltage-gated channel subunit alpha1 G): involved in, IDA PMID:26456284; IDA PMID:26715324; IEA
- CACNA1S (calcium voltage-gated channel subunit alpha1 S): involved in, NAS PMID:22982493; NAS PMID:27273705; IEA
- CACNA2D1 (calcium voltage-gated channel auxiliary subunit alpha2delta 1): involved in, NAS PMID:22982493; NAS PMID:27273705; IDA PMID:27481713
- CACNA2D2 (calcium voltage-gated channel auxiliary subunit alpha2delta 2): involved in, NAS PMID:22982493; IEA
- CACNA2D3 (calcium voltage-gated channel auxiliary subunit alpha2delta 3): involved in, NAS PMID:22982493; IEA
- CACNA2D4 (calcium voltage-gated channel auxiliary subunit alpha2delta 4): involved in, IDA PMID:12181424; NAS PMID:22982493
- CACNB1 (calcium voltage-gated channel auxiliary subunit beta 1): involved in, NAS PMID:22982493; IEA
- CACNB2 (calcium voltage-gated channel auxiliary subunit beta 2): involved in, NAS PMID:22982493; NAS PMID:27273705; IEA
- CACNB3 (calcium voltage-gated channel auxiliary subunit beta 3): involved in, NAS PMID:22982493; NAS PMID:27273705; IDA PMID:27481713; IEA
- CACNB4 (calcium voltage-gated channel auxiliary subunit beta 4): involved in, IMP PMID:11880487; NAS PMID:22982493; NAS PMID:27273705; IEA
- CACNG1 (calcium voltage-gated channel auxiliary subunit gamma 1): involved in, NAS PMID:22982493; NAS PMID:27273705; IEA
- GAS6 (growth arrest specific 6): involved in, IDA PMID:18395422
- GRIN1 (glutamate ionotropic receptor NMDA type subunit 1): involved in, IDA PMID:26919761; IDA PMID:28126851; IDA PMID:7679115; IDA PMID:7681588; 2 more
- GRIN2A (glutamate ionotropic receptor NMDA type subunit 2A): involved in, IDA PMID:24504326; IDA PMID:28242877; IDA PMID:36117210; IDA PMID:38538865
- ITGAV (integrin subunit alpha V): involved in, IDA PMID:18395422
- MCOLN1 (mucolipin TRP cation channel 1): involved in, IDA PMID:29019983; TAS
- NALCN (sodium leak channel, non-selective): involved in, ISS
- ORAI1 (ORAI calcium release-activated calcium modulator 1): involved in, IDA PMID:31009446; IEA
- P2RX3 (purinergic receptor P2X 3): involved in, IDA PMID:10440098; IBA
- P2RX4 (purinergic receptor P2X 4): involved in, IDA PMID:9016352; IBA
- PKD1 (polycystin 1, transient receptor potential channel interacting): involved in, ISS; IEA
- PKD1L3 (polycystin 1 like 3, transient receptor potential channel interacting): involved in, IDA PMID:19464260; IEA
- PKD2 (polycystin 2, transient receptor potential cation channel): involved in, IDA PMID:11854751; IEA
- RYR1 (ryanodine receptor 1): involved in, IDA PMID:10026226; IEA
- RYR3 (ryanodine receptor 3): involved in, IEA; ISS
- SLC24A1 (solute carrier family 24 member 1): involved in, IDA PMID:26631410; TAS; IBA
- SLC24A2 (solute carrier family 24 member 2): involved in, IDA PMID:26631410; TAS; IBA
- SLC24A3 (solute carrier family 24 member 3): involved in, IDA PMID:26631410; TAS; IBA
- SLC24A4 (solute carrier family 24 member 4): involved in, IDA PMID:26631410; TAS; IBA
- SLC24A5 (solute carrier family 24 member 5): involved in, TAS; IBA
- SLC8A1 (solute carrier family 8 member A1): involved in, IGI with ANO6 PMID:25589784; TAS; ISS (occurs in trigeminal ganglion; occurs in neuron)
- SLC8A2 (solute carrier family 8 member A2): involved in, TAS; ISS (occurs in trigeminal ganglion; occurs in neuron); ISS; IEA; 1 more
- SLC8A3 (solute carrier family 8 member A3): involved in, TAS; ISS; IEA
- TMCO1 (transmembrane and coiled-coil domains 1): involved in, IDA PMID:27212239; IEA
- TRPA1 (transient receptor potential cation channel subfamily A member 1): involved in, IMP PMID:20547126; IMP PMID:25855297; TAS
- TRPC1 (transient receptor potential cation channel subfamily C member 1): involved in, IDA PMID:22157757; TAS; IEA; IBA
- TRPC3 (transient receptor potential cation channel subfamily C member 3): involved in, IDA PMID:21062895; TAS; IEA; IBA
- TRPC4 (transient receptor potential cation channel subfamily C member 4): involved in, IDA PMID:22157757; TAS; IEA; IBA
- TRPC5 (transient receptor potential cation channel subfamily C member 5): involved in, TAS; IEA; IBA
- TRPC6 (transient receptor potential cation channel subfamily C member 6): involved in, TAS; IEA; IBA
- TRPC7 (transient receptor potential cation channel subfamily C member 7): involved in, TAS; IEA; IBA
- TRPM2 (transient receptor potential cation channel subfamily M member 2): involved in, IDA PMID:25620041; IDA PMID:27333281; IDA PMID:28775320; IDA PMID:29745897; 2 more
- TRPM3 (transient receptor potential cation channel subfamily M member 3): involved in, IDA PMID:32427099; TAS
- TRPM6 (transient receptor potential cation channel subfamily M member 6): involved in, IDA PMID:14576148; TAS
- TRPM7 (transient receptor potential cation channel subfamily M member 7): involved in, IDA PMID:11385574; TAS
- TRPM8 (transient receptor potential cation channel subfamily M member 8): involved in, TAS; IBA; IEA
- TRPV1 (transient receptor potential cation channel subfamily V member 1): involved in, TAS; ISS
- TRPV4 (transient receptor potential cation channel subfamily V member 4): involved in, IMP PMID:23136043; TAS; IEA
- TRPV5 (transient receptor potential cation channel subfamily V member 5): involved in, IDA PMID:18768590; TAS; IEA
- TRPV6 (transient receptor potential cation channel subfamily V member 6): involved in, IDA PMID:11097838; TAS; IEA

Genes annotated directly: involved in, IEA (59):
- ANO9 (anoctamin 9)
- ATP2B1 (ATPase plasma membrane Ca2+ transporting 1)
- ATP2B2 (ATPase plasma membrane Ca2+ transporting 2)
- ATP2B3 (ATPase plasma membrane Ca2+ transporting 3)
- CACHD1 (cache domain containing 1)
- CACNA1B (calcium voltage-gated channel subunit alpha1 B)
- CACNA1E (calcium voltage-gated channel subunit alpha1 E)
- CACNA1F (calcium voltage-gated channel subunit alpha1 F)
- CACNA1H (calcium voltage-gated channel subunit alpha1 H)
- CACNA1I (calcium voltage-gated channel subunit alpha1 I)
- CACNG2 (calcium voltage-gated channel auxiliary subunit gamma 2)
- CACNG3 (calcium voltage-gated channel auxiliary subunit gamma 3)
- CACNG4 (calcium voltage-gated channel auxiliary subunit gamma 4)
- CACNG5 (calcium voltage-gated channel auxiliary subunit gamma 5)
- CACNG6 (calcium voltage-gated channel auxiliary subunit gamma 6)
- CACNG7 (calcium voltage-gated channel auxiliary subunit gamma 7)
- CACNG8 (calcium voltage-gated channel auxiliary subunit gamma 8)
- CALHM1 (calcium homeostasis modulator 1)
- CATSPER1 (cation channel sperm associated 1)
- CATSPER2 (cation channel sperm associated 2)
- CATSPER3 (cation channel sperm associated 3)
- CATSPER4 (cation channel sperm associated 4)
- CHRNA7 (cholinergic receptor nicotinic alpha 7 subunit)
- CUL5 (cullin 5)
- EDN1 (endothelin 1)
- EDNRA (endothelin receptor type A)
- EDNRB (endothelin receptor type B)
- FAIM2 (Fas apoptotic inhibitory molecule 2)
- GPM6A (glycoprotein M6A)
- GRIN3A (glutamate ionotropic receptor NMDA type subunit 3A)
- GRIN3B (glutamate ionotropic receptor NMDA type subunit 3B)
- GRINA (glutamate ionotropic receptor NMDA type subunit associated protein 1)
- GRM7 (glutamate metabotropic receptor 7)
- ITPR1 (inositol 1,4,5-trisphosphate receptor type 1)
- ITPR2 (inositol 1,4,5-trisphosphate receptor type 2)
- ITPR3 (inositol 1,4,5-trisphosphate receptor type 3)
- NCS1 (neuronal calcium sensor 1)
- OPRM1 (opioid receptor mu 1)
- ORAI2 (ORAI calcium release-activated calcium modulator 2)
- ORAI3 (ORAI calcium release-activated calcium modulator 3)
- PANX1 (pannexin 1)
- PANX3 (pannexin 3)
- PKD1L1 (polycystin 1 like 1, transient receptor potential channel interacting)
- PKD1L2 (polycystin 1 like 2 (gene/pseudogene))
- PKD2L1 (polycystin 2 like 1, transient receptor potential cation channel)
- PKD2L2 (polycystin 2 like 2, transient receptor potential cation channel)
- PKDREJ (polycystin family receptor for egg jelly)
- PSEN1 (presenilin 1)
- RYR2 (ryanodine receptor 2)
- SCN11A (sodium voltage-gated channel alpha subunit 11)
- SEC61A1 (SEC61 translocon subunit alpha 1)
- SLC30A1 (solute carrier family 30 member 1)
- STIM2 (stromal interaction molecule 2)
- TMBIM1 (transmembrane BAX inhibitor motif containing 1)
- TMBIM4 (transmembrane BAX inhibitor motif containing 4)
- TMBIM6 (transmembrane BAX inhibitor motif containing 6)
- TMC1 (transmembrane channel like 1)
- TMC2 (transmembrane channel like 2)
- TMEM37 (transmembrane protein 37)

Genes annotated directly: involved in, IBA (7):
- ATP2C2 (ATPase secretory pathway Ca2+ transporting 2)
- P2RX1 (purinergic receptor P2X 1)
- P2RX2 (purinergic receptor P2X 2)
- P2RX5 (purinergic receptor P2X 5)
- P2RX6 (purinergic receptor P2X 6)
- P2RX7 (purinergic receptor P2X 7)
- TMEM165 (transmembrane protein 165)

Genes annotated directly: involved in, TAS (5):
- TRPC4AP (transient receptor potential cation channel subfamily C member 4 associated protein)
- SLC8B1 (solute carrier family 8 member B1)
- TRPV3 (transient receptor potential cation channel subfamily V member 3)
- MCOLN3 (mucolipin TRP cation channel 3)
- MCOLN2 (mucolipin TRP cation channel 2)

Genes annotated directly: involved in, TAS; IEA (4):
TRPV2 TRPM1 TRPM5 TRPM4

Complexes and other annotated entities (24):
- Cav1.1 voltage-gated calcium channel complex, CACNA2D4-CACNB3-CACNG1 variant: involved in, NAS PMID:22982493
- PKD1-PKD2 Polycystin complex: involved in, IEA
- Short transient receptor potential channel complex, TRPC1-TRPC5 variant: involved in, IEA
- Cav1.1 voltage-gated calcium channel complex, CACNA2D3-CACNB4-CACNG1 variant: involved in, NAS PMID:22982493
- Short transient receptor potential channel complex, TRPC4 variant: involved in, IEA
- Short transient receptor potential channel complex,TRPC1-TRPC4 variant: involved in, IDA PMID:22157757
- Cav1.1 voltage-gated calcium channel complex, CACNA2D3-CACNB1-CACNG1 variant: involved in, NAS PMID:22982493
- Short transient receptor potential channel complex, TRPC5 variant: involved in, IEA
- Cav1.1 voltage-gated calcium channel complex, CACNA2D4-CACNB1-CACNG1 variant: involved in, NAS PMID:22982493
- Cav1.1 voltage-gated calcium channel complex, CACNA2D4-CACNB4-CACNG1 variant: involved in, NAS PMID:22982493
- Cav1.1 voltage-gated calcium channel complex, CACNA2D1-CACNB1-CACNG1 variant: involved in, NAS PMID:22982493
- Cav1.1 voltage-gated calcium channel complex, CACNA2D3-CACNB3-CACNG1 variant: involved in, NAS PMID:22982493
- Cav1.1 voltage-gated calcium channel complex, CACNA2D2-CACNB1-CACNG1 variant: involved in, NAS PMID:22982493
- Cav1.1 voltage-gated calcium channel complex, CACNA2D2-CACNB2-CACNG1 variant: involved in, NAS PMID:22982493
- Cav1.1 voltage-gated calcium channel complex, CACNA2D2-CACNB4-CACNG1 variant: involved in, NAS PMID:22982493
- Cav1.1 voltage-gated calcium channel complex, CACNA2D1-CACNB2-CACNG1 variant: involved in, NAS PMID:27273705
- Cav1.1 voltage-gated calcium channel complex, CACNA2D2-CACNB3-CACNG1 variant: involved in, NAS PMID:22982493
- Cav1.1 voltage-gated calcium channel complex, CACNA2D1-CACNB4-CACNG1 variant: involved in, NAS PMID:27273705
- Short transient receptor potential channel complex,TRPC1-TRPC4-TRPC5 variant: involved in, IEA
- Cav1.1 voltage-gated calcium channel complex, CACNA2D1-CACNB3-CACNG1 variant: involved in, NAS PMID:27273705
- Cav1.1 voltage-gated calcium channel complex, CACNA2D4-CACNB2-CACNG1 variant: involved in, NAS PMID:22982493
- Ryanodine 1 complex: involved in, IDA PMID:10026226
- Cav1.2 voltage-gated calcium channel complex, CACNA2D1-CACNB3 variant: involved in, IDA PMID:27481713
- Cav1.1 voltage-gated calcium channel complex, CACNA2D3-CACNB2-CACNG1 variant: involved in, NAS PMID:22982493

Further genes annotated to more specific terms (67):
- AFG3L2 (AFG3 like matrix AAA peptidase subunit 2)
- CCL19 (C-C motif chemokine ligand 19)
- CCL21 (C-C motif chemokine ligand 21)
- CCL3 (C-C motif chemokine ligand 3)
- CCR5 (C-C motif chemokine receptor 5)
- CCR7 (C-C motif chemokine receptor 7)
- CHERP (calcium homeostasis endoplasmic reticulum protein)
- DDIT3 (DNA damage inducible transcript 3)
- DRD2 (dopamine receptor D2)
- ERO1A (endoplasmic reticulum oxidoreductase 1 alpha)
- F2R (coagulation factor II thrombin receptor)
- FASLG (Fas ligand)
- FGF2 (fibroblast growth factor 2)
- FLNA (filamin A)
- GHITM (growth hormone inducible transmembrane protein)
- GP1BA (glycoprotein Ib platelet subunit alpha)
- GP1BB (glycoprotein Ib platelet subunit beta)
- GP5 (glycoprotein V platelet)
- GP9 (glycoprotein IX platelet)
- GRIN2B (glutamate ionotropic receptor NMDA type subunit 2B)
- GRIN2C (glutamate ionotropic receptor NMDA type subunit 2C)
- GRIN2D (glutamate ionotropic receptor NMDA type subunit 2D)
- HSPA9 (heat shock protein family A (Hsp70) member 9)
- HTR2A (5-hydroxytryptamine receptor 2A)
- HTR2B (5-hydroxytryptamine receptor 2B)
- HTR2C (5-hydroxytryptamine receptor 2C)
- IBTK (inhibitor of Bruton tyrosine kinase)
- JPH1 (junctophilin 1)
- JPH2 (junctophilin 2)
- JPH3 (junctophilin 3)
- JPH4 (junctophilin 4)
- LCK (LCK proto-oncogene, Src family tyrosine kinase)
- LETM1 (leucine zipper and EF-hand containing transmembrane protein 1)
- LETM2 (leucine zipper and EF-hand containing transmembrane protein 2)
- MAIP1 (matrix AAA peptidase interacting protein 1)
- MCU (mitochondrial calcium uniporter)
- MCUB (mitochondrial calcium uniporter dominant negative subunit beta)
- MCUR1 (mitochondrial calcium uniporter regulator 1)
- MICU1 (mitochondrial calcium uptake 1)
- MICU2 (mitochondrial calcium uptake 2)
- MICU3 (mitochondrial calcium uptake 3)
- NOL3 (nucleolar protein 3)
- PLCB1 (phospholipase C beta 1)
- PLCB2 (phospholipase C beta 2)
- PLCB3 (phospholipase C beta 3)
- PLCB4 (phospholipase C beta 4)
- PLCE1 (phospholipase C epsilon 1)
- PLCG1 (phospholipase C gamma 1)
- PLCG2 (phospholipase C gamma 2)
- PLCH1 (phospholipase C eta 1)
- PLCH2 (phospholipase C eta 2)
- PLCL1 (phospholipase C like 1 (inactive))
- PLCL2 (phospholipase C like 2)
- PMPCB (peptidase, mitochondrial processing subunit beta)
- PTPRC (protein tyrosine phosphatase receptor type C)
- SELENON (selenoprotein N)
- SLC25A23 (solute carrier family 25 member 23)
- SLC35G1 (solute carrier family 35 member G1)
- SMDT1 (single-pass membrane protein with aspartate rich tail 1)
- TMEM38A (transmembrane protein 38A)
- TMEM38B (transmembrane protein 38B)
- TMEM65 (transmembrane protein 65)
- TPCN2 (two pore segment channel 2)
- TRDN (triadin)
- VDAC1 (voltage dependent anion channel 1)
- WNT3A (Wnt family member 3A)
- XCL1 (X-C motif chemokine ligand 1)

GO term: calcium ion transmembrane transport
A process in which a calcium ion is transported from one side of a membrane to the other by means of some agent such as a transporter or pore.
Identifier: GO:0070588
Synonyms: calcium ion membrane transport; transmembrane calcium transport
Parent terms: is a calcium ion transport; is a monoatomic cation transmembrane transport
Child terms with annotated genes: mitochondrial calcium ion transmembrane transport (20); calcium ion transmembrane transport via high voltage-gated calcium channel (3); calcium ion transmembrane transport via low voltage-gated calcium channel (1); calcium ion transmembrane import into cytosol (88); calcium ion transport from cytosol to endoplasmic reticulum (2); calcium ion export across plasma membrane (7)
